Set: INF2
Species: Homo sapiens
Database: Harmonizome dataset NURSA Protein-Protein Interactions
Description: inverted formin, FH2 and WH2 domain containing. This gene represents a member of the formin family of proteins. It is considered a diaphanous formin due to the presence of a diaphanous inhibitory domain located at the N-terminus of the encoded protein. Studies of a similar mouse protein indicate that the protein encoded by this locus may function in polymerization and depolymerization of actin filaments. Mutations at this locus have been associated with focal segmental glomerulosclerosis 5.[provided by RefSeq, Aug 2010] (NCBI Entrez Gene Database, 64423)
Link: http://www.ncbi.nlm.nih.gov/gene/64423
Set type: interacting protein
Association: protein-protein associations by co-occurrence of proteins in complexes recovered using IP-MS
Measurement: protein complex by immuno-precipitation followed by mass spectrometry

Genes (5):
ACLY, MEF2A, ACTA2, SRA1, ANLN
